GO term: phagophore assembly site membrane
Species: Gallus gallus
Database: Gene Ontology annotations
Description: A cellular membrane associated with the phagophore assembly site.
Identifier: GO:0034045
Synonyms: PAS membrane
Parent terms: is a membrane; part of phagophore assembly site
Child terms with annotated genes: extrinsic component of phagophore assembly site membrane (1)
Aspect: cellular component
Evidence codes: IBA biological aspect of ancestor; IEA electronic annotation; ISS sequence or structural similarity

Genes annotated directly (7):
- RAB33B (RAB33B, member RAS oncogene family): located in, ISS; IEA
- RB1CC1 (RB1 inducible coiled-coil 1): is active in, IBA | located in, IEA
- ULK1 (unc-51 like autophagy activating kinase 1): is active in, IBA | located in, IEA
- ULK2 (unc-51 like autophagy activating kinase 2): is active in, IBA | located in, IEA
- ULK3 (unc-51 like kinase 3): is active in, IBA
- WDR45B (WD repeat domain 45B): is active in, IBA
- WIPI2 (WD repeat domain, phosphoinositide interacting 2): is active in, IBA | located in, ISS; IEA

Genes annotated directly: located in, IEA (6):
- STBD1 (starch binding domain 1)
- ATG9A (autophagy related 9A)
- ATG14 (autophagy related 14)
- ATG12 (autophagy related 12)
- LOC107055991 (autophagy-related protein 9A-like)
- ATG2A (autophagy related 2A)
